PMC7668614-pone.0242384.s072.xlsx-S15-Lu-435-to-1oT-435 Up DN-Gene Symbol
Homo sapiens, Enrichr library Rummagene signatures

Study: PMC7668614
Set type: gene sets mined from supplementary tables of open-access papers
Resource: https://rummagene.com/

Labelled up (730):
AAMDC AASS ABCB10 ABCB7 ABCB8 ABHD17C ACAP3 ACO1 ACSS2 ACSS3 ACYP1 AEBP2 AFAP1L1 AFG3L2 AGK AHR AIFM1 AIMP1 ALCAM ALDH4A1 ALDH7A1 ANKRD35 AP1B1 AP3M2 APBA3
APBB1 APBB1IP ARFGAP3 ARFGEF3 ARHGAP27 ARHGEF1 ARHGEF5 ARIH2 ARL15 ARNT ARSA ATF7IP ATN1 ATP11C ATP2B4 ATP5F1D ATP5F1E ATP5F1EP2 ATP5MC2 ATP5ME ATP5PB ATP5PF ATP5PO ATRAID ATRIP
B2M BACE2 BAG3 BCAM BCAP31 BCAS3 BCHE BCKDHA BCL6 BLTP2 BPNT1 BRAF BRD7 BRME1 BSG BTBD10 CA13 CAAP1 CADM4 CALCOCO1 CAP2 CAPN15 CARHSP1 CARMIL1 CASP14
CAST CBFA2T2 CBLB CBX1 CCDC50 CCDC61 CCDC88C CCS CD109 CD44 CD55 CD74 CD81 CDC42 CDC42SE2 CDC6 CDKN2A CDV3 CENPU CEP152 CEP290 CEP41 CFAP46 CFAP97 CGREF1
CHCHD10 CHCHD2 CHCHD2P9 CHCHD4 CHRDL1 CISD3 CIZ1 CLGN CLOCK CLTB CMC2 CMSS1 CNBP CNPY3 COL1A2 COL8A1 COMTD1 COQ6 COX18 COX5A COX6B1 COX7A2 COX7A2P2 COX7B COX7C
CPQ CRAT CRELD2 CRIP2 CRYAB CRYZ CSNK1E CSNK1G3 CTBS CYCS CYLD DAD1 DARS2 DBI DBNL DCAF8 DCTN3 DCXR DDX60 DENND11 DENND2B DERL2 DGLUCY DHCR7 DHODH
DIP2C DLD DNAJB6 DNAJC21 DNMT3A DOCK10 DOLPP1 DPH1 DPYD DTD1 DTX2 DTX3L DUS2 DYNLRB2 DYNLT1 EBNA1BP2 EEF1A2 EFCAB14 EFNB1 EIF2B4 EIF4G1 EIF4H EIPR1 EML2 ENDOG
ENO1 EPHB6 EPS15 ERF ERO1B ESD ETFA ETFDH ETHE1 F11R FADS2 FAHD2A FAHD2B FAM120B FAM174A FAM234A FAS FBXW5 FBXW9 FCF1 FCHSD2 FDPS FDX1 FDXR FGD6
FHIT FIG4 FKBP15 FKBP3 FKRP FLNB FOXD3 FOXK2 FTH1 FZD1 G3BP2 GATB GCDH GCSH GEMIN7 GHITM GIGYF1 GLE1 GLRX5 GLS GLUL GOT1 GPAT4 GPATCH1 GTPBP6
GYG1 GYPC H1-0 H1-10 H1-2 H2AC4 H2AC8 H2BC26 H6PD HACL1 HADH HAX1 HDAC7 HDGFL2 HDGFL3 HECTD4 HELZ2 HERC6 HLA-DRA HLA-DRB1 HLA-DRB3 HLA-DRB4 HLA-DRB5 HMGA1 HMGB3
HMGXB4 HNRNPD HNRNPK HNRNPM HSD17B4 HSPBAP1 HSPH1 HTRA1 HTRA2 IBTK ICAM1 ICAM5 ICE2 IDH1 IFIH1 IFIT3 IFT74 IFT81 IFT88 IGF2BP1 IL6R IMMT ING1 ING2 INIP
INPP4A IREB2 IRF2BPL IRF7 IRF9 ISG15 ITFG2 ITGA1 ITGA3 ITSN2 IWS1 JADE2 JUNB KBTBD2 KDM4C KDM5A KHDC4 KIAA0319L KIAA1191 KIF1B KIF24 KIF3B KLHL42 KRT77 KYAT1
KYAT3 KYNU L2HGDH LACTB LANCL2 LAP3 LENG9 LEPROT LGALS3BP LIMD1 LIMD2 LIPA LITAF LMBR1 LMCD1 LPIN1 LPXN LRMDA LRP10 LRRC8A LRRFIP1 LSAMP LSM11 LSS LYST
LZTR1 MACROD1 MAF1 MAN2B1 MAN2C1 MANBA MAOA MAP2 MAP3K3 MARCHF7 MARCKS MARF1 MARK3 MCAM MCCC2 ME1 MED12L METTL15 METTL15P1 METTL17 MFSD6 MICU1 MIMS2 MINK1 MLF2
MLPH MMAB MOSPD3 MOV10 MRPL12 MRPL3 MRPL32 MRPL54 MRPL58 MRPS12 MRPS18A MRPS18B MRPS31 MSMO1 MT-ATP6 MT-CO2 MVD MVP MYO19 MYO1D MYO9A N4BP2 NAF1 NAGA NAGLU
NAMPT NAPRT NBEAL2 NCOA3 NCOA7 NCSTN NDFIP2 NDUFA11 NDUFA12 NDUFAB1 NDUFB5 NDUFC2 NDUFC2-KCTD14 NDUFS1 NDUFS4 NDUFS7 NDUFS8 NDUFV1 NDUFV3 NFKB1 NFKB2 NGDN NIPAL3 NIT2 NKAP
NNMT NNT NOB1 NOC4L NOL11 NOL12 NOMO1 NOMO2 NOMO3 NOP2 NPC1 NPM1 NRDE2 NT5E NTAN1 NUCKS1 NUDT9 OAS1 OAS2 OAS3 OASL OPLAH OPTN ORAI1 OSBPL11
OSBPL1A OSBPL5 OSTC OXNAD1 OXSM P2RX4 P2RX7 PABPN1 PACC1 PARD3 PATL1 PCCA PCCB PCDH1 PCK2 PCYT2 PDHA1 PDHX PEAK1 PEBP1 PECR PEPD PEX14 PFDN5 PFKFB2
PGPEP1 PHAF1 PHF2 PHLDB2 PIAS1 PIP5K1C PJA1 PJA2 PLEKHA4 PLIN3 PLPP2 PLSCR1 PML PNISR PNKD PNKP PNPLA8 PNPT1 POLG PPA2 PPIA PPP1R2 PPP1R2B PPP1R2P1 PPP1R3D
PRKCZ PRKD2 PROCR PRORP PROS1 PRPF39 PRRC2C PSAP PSIP1 PSMB10 PTPA PTPRK RAB8A RAC2 RALGAPA1 RALY RAMAC RAMACL RAP2B RARA RBMX RCOR3 RELB RERE RFXAP
RHBDD2 RIF1 RIGI RIN3 RLIM RNASEH1 RNF149 RNF167 RPAP2 RPGR RPL38 RPS24 RPS27A RPUSD2 RRAS RRAS2 RRP36 RTN4IP1 RUBCN RWDD4 S100A1 S100A13 S100A6 SAMHD1 SAP130
SAP30L SATB2 SAV1 SCAPER SCARB2 SCD SCRN2 SDHA SDHB SDR39U1 SEC23A SEC62 SEPTIN4 SERPINA3 SET SETD2 SETSIP SHARPIN SHISA2 SIAE SIPA1L1 SLC16A1 SLC16A7 SLC19A1 SLC25A4
SLC2A13 SLC35F6 SLC39A10 SLC4A7 SLC5A6 SLC67A1 SLC6A6 SLC6A8 SLFN5 SMAD2 SNRPB2 SOD2 SORBS2 SOX11 SP1 SP100 SP110 SPACDR SPAG8 SPAG9 SPATA20 SPEG SPG11 SPOUT1 SPP1
SPRY2 SRC SRF SRFBP1 SRGAP2 SRRM1 SS18 SSBP2 SSBP3 SSBP4 SSR3 ST3GAL6 ST6GAL1 STAP2 STAT1 STAT2 SUCLA2 TADA1 TAF4 TAF5 TAF8 TANGO6 TANK TAOK3 TAP1
TAP2 TAPBP TBC1D1 TBC1D25 TBCA TCOF1 TEP1 TEPSIN TFAP4 TFEB TFPI THBS2 THEM6 THEMIS2 THRAP3 TIMM17B TIMM8B TIMM9 TIMMDC1 TINF2 TKT TLK1 TM7SF3 TMCO1 TMEM120A
TMEM123 TMEM135 TMEM161B TMEM263 TMEM41B TMEM68 TMEM9B TMSB4X TNFAIP2 TNFRSF10A TNFRSF10B TNFRSF10C TNFRSF10D TNIK TOMM22 TOMM70 TP53BP1 TPCN2 TPST2 TPTEP2-CSNK1E TRAFD1 TRERF1 TREX1 TRIM21 TRIM38
TRIM65 TRPS1 TSC1 TSLIG3C TSPAN13 TSPAN14 TSPAN3 TSPAN31 TSPAN4 TST TTC16 TTC27 TVP23B TVP23C TVP23C-CDRT4 TYR UBA7 UBE2E3 UBE2G1 UBE2L6 UBQLN1 UNC93B1 UPF3A UQCRB UQCRFS1
UQCRFS1P1 UQCRH UQCRHL USP3 USP32 USP6 UTP23 UTP3 VAMP7 VAPA VEZF1 VGF VPS37A VSIR WARS1 WASHC3 WBP2 WDFY1 WDFY3 WDR19 WDR37 WDR45 WDR54 WDR76 WDR81
WDR83 WDR91 WIPI1 WRN WWP1 XPO6 XRCC1 YAF2 YBX3 YTHDC1 ZBTB11 ZBTB33 ZBTB38 ZC3HAV1 ZC3HAV1L ZFAND5 ZFAT ZFP64 ZFX ZKSCAN1 ZKSCAN8 ZMIZ2 ZMYM1 ZNF511 ZNF668
ZNF691 ZNF740 ZNF768 ZRANB2 ZSWIM8
